alpha-N-acetylneuraminyl-2,3-beta-galactosyl-1,3-N-acetyl-galactosaminide 6-alpha-sialyltransferase activity
Xenopus laevis, Gene Ontology annotations

Catalysis of the reaction: alpha-N-acetylneuraminyl-(2->3)-beta-D-galactosyl-(1->3)-N-acetyl-D-galactosaminyl-R + CMP-N-acetyl-beta-neuraminate = alpha-N-acetylneuraminyl-(2->3)-beta-D-galactosyl-(1->3)-[N-acetyl-alpha-neuraminyl-(2->6)]-N-acetyl-D-galactosaminyl-R + CMP.

Identifier: GO:0047290
Synonyms: (alpha-N-acetylneuraminyl-2,3-beta-galactosyl-1,3)-N-acetylgalactosaminide alpha-2,6-sialyltransferase activity
Parent terms: is a sialyltransferase activity
Aspect: molecular function
Evidence codes: IEA electronic annotation

Genes annotated directly (1):
- st6galnac3.L (ST6 (alpha-N-acetyl-neuraminyl-2,3-beta-galactosyl-1,3)-N-acetylgalactosaminide alpha-2,6-sialyltransferase 3 L homeolog): enables, IEA
